Set: intrinsic component of mitochondrial inner membrane (GO:0031304)
Species: Drosophila melanogaster
Database: FlyEnrichr library GO Cellular Component 2018
Set type: genes annotated to a Gene Ontology cellular component

Genes (22):
EMRE, Pmi, CG9396, CG43321, CG14483, CG32832, Mpcp2, Mpc1, CG9399, Tpc2, Tim17b2, Tim17b, Tim23, CG1724, Tim17b1, Mpcp1, Tim17a2, Coq2, MCU, Tpc1, Etf-QO, Tim17a1
